Organism: Homo sapiens
Source: CellMarker 2.0
Tissue: Fetal Leydig
Condition: normal

Marker genes (2):
- TCF21 (transcription factor 21): experiment (PMID 30893600)
- PDGFRA (platelet derived growth factor receptor alpha): experiment (PMID 30893600)

Cell type: Fetal leydig progenitor cell, Fetal Leydig
Papers: Dissecting Cell Lineage Specification and Sex Fate Determination in Gonadal Somatic Cells Using Single-Cell Transcriptomics. Cell reports 2019 (PMID 30893600)
